Organism: Gallus gallus
Source: Gene Ontology annotations
Aspect: molecular function
Evidence codes: IBA biological aspect of ancestor; IEA electronic annotation

Genes annotated directly (2):
- SLC37A4 (solute carrier family 37 member 4): enables, IBA; IEA
- SLC37A1 (solute carrier family 37 member 1): enables, IEA; IBA

GO term: glucose 6-phosphate:phosphate antiporter activity
Enables the transfer of a solute or solutes from one side of a membrane to the other according to the reaction: glucose 6-phosphate(out) + phosphate(in) = glucose 6-phosphate(in) + phosphate(out).
Identifier: GO:0061513
Synonyms: glucose 6-phosphate:inorganic phosphate antiporter activity
Parent terms: is a glucose-6-phosphate transmembrane transporter activity; is a hexose-phosphate:phosphate antiporter activity
